Organism: Danio rerio
Source: Gene Ontology annotations
Aspect: biological process
Evidence codes: IBA biological aspect of ancestor

Genes annotated directly (1):
- pdik1l (PDLIM1 interacting kinase 1 like): involved in, IBA

GO term: negative regulation of G2/MI transition of meiotic cell cycle
Any signaling pathway that decreases or inhibits the activity of a cell cycle cyclin-dependent protein kinase to modulate the switch from G2 phase to MI phase of the meiotic cell cycle.
Identifier: GO:0110031
Parent terms: is a regulation of G2/MI transition of meiotic cell cycle; is a negative regulation of meiotic cell cycle phase transition; is a negative regulation of cell cycle G2/M phase transition
Regulates: negatively regulates G2/MI transition of meiotic cell cycle
